Disease: REM Sleep Behavior Disorder
Species: Homo sapiens
Database: DisGeNET, all sources
UMLS: C0751772
Class: Mental or Behavioral Dysfunction

Score 0.1 to 0.3 (2):
- SLC6A3 (solute carrier family 6 member 3)
- REM1 (RRAD and GEM like GTPase 1)

Score below 0.1, mostly text-mined (44):
- SNCA (synuclein alpha)
- GBA1 (glucosylceramidase beta 1)
- LRRK2 (leucine rich repeat kinase 2)
- MAPT (microtubule associated protein tau)
- PAFAH1B1 (platelet activating factor acetylhydrolase 1b regulatory subunit 1)
- PSG5 (pregnancy specific beta-1-glycoprotein 5)
- YWHAE (tyrosine 3-monooxygenase/tryptophan 5-monooxygenase activation protein epsilon)
- SF3B1 (splicing factor 3b subunit 1)
- TET2 (tet methylcytosine dioxygenase 2)
- ASXL1 (ASXL transcriptional regulator 1)
- CSF2 (colony stimulating factor 2)
- LAMC2 (laminin subunit gamma 2)
- SNCB (synuclein beta)
- SNCG (synuclein gamma)
- APOE (apolipoprotein E)
- SCARB2 (scavenger receptor class B member 2)
- PDSS2 (decaprenyl diphosphate synthase subunit 2)
- DGKQ (diacylglycerol kinase theta)
- GAK (cyclin G associated kinase)
- OPN1MW (opsin 1, medium wave sensitive)
- GDF1 (growth differentiation factor 1)
- UTS2R (urotensin 2 receptor)
- HCRT (hypocretin neuropeptide precursor)
- IL10 (interleukin 10)
- MC1R (melanocortin 1 receptor)
- PRKN (parkin RBR E3 ubiquitin protein ligase)
- POR (cytochrome p450 oxidoreductase)
- PRNP (prion protein (Kanno blood group))
- RNH1 (ribonuclease/angiogenin inhibitor 1)
- TK2 (thymidine kinase 2)
- TPO (thyroid peroxidase)
- SLC14A2 (solute carrier family 14 member 2)
- CLOCK (clock circadian regulator)
- CPLX1 (complexin 1)
- PPP1R13L (protein phosphatase 1 regulatory subunit 13 like)
- CIT (citron rho-interacting serine/threonine kinase)
- SMUG1 (single-strand-selective monofunctional uracil-DNA glycosylase 1)
- FBXO7 (F-box protein 7)
- SHC3 (SHC adaptor protein 3)
- PPP1R2C (PPP1R2 family member C)
- TMEM175 (transmembrane protein 175)
- BEAN1 (brain expressed associated with NEDD4 1)
- OPN1MW2 (opsin 1, medium wave sensitive 2)
- OPN1MW3 (opsin 1, medium wave sensitive 3)
